Organism: Rattus norvegicus
Source: miEAA, GO Annotations indirect mature

microRNAs (1):
- rno-miR-31a-5p

microRNA set: negative regulation of intracellular estrogen receptor signaling pathway (GO:0033147)
